Phenotype: chemical compound accumulation: decreased (oleoyl-CoA)
Species: Saccharomyces cerevisiae S288C
Database: Saccharomyces Genome Database phenotype annotations
Parent terms: is a chemical compound accumulation: decreased

Genes whose perturbation gives this phenotype (3):
- FAA4 (long-chain fatty acid-CoA ligase FAA4): null, classical genetics, levels are approximately 50% of wild type PMID:11477098
- FAT1 (long-chain fatty acid transporter FAT1): null, classical genetics PMID:10880966
- FAA1 (long-chain fatty acid-CoA ligase FAA1): null, classical genetics, levels are less than 10% those of wild type PMID:11477098
